TP63
Homo sapiens, Harmonizome dataset JASPAR Predicted Transcription Factor Targets

tumor protein p63. This gene encodes a member of the p53 family of transcription factors. An animal model, p63 -/- mice, has been useful in defining the role this protein plays in the development and maintenance of stratified epithelial tissues. p63 -/- mice have several developmental defects which include the lack of limbs and other tissues, such as teeth and mammary glands, which develop as a result of interactions between mesenchyme and epithelium. Mutations in this gene are associated with ectodermal dysplasia, and cleft lip/palate syndrome 3 (EEC3); split-hand/foot malformation 4 (SHFM4); ankyloblepharon-ectodermal defects-cleft lip/palate; ADULT syndrome (acro-dermato-ungual-lacrimal-tooth); limb-mammary syndrome; Rap-Hodgkin syndrome (RHS); and orofacial cleft 8. Both alternative splicing and the use of alternative promoters results in multiple transcript variants encoding different proteins. Many transcripts encoding different proteins have been reported but the biological validity and the full-length nature of these variants have not been determined. [provided by RefSeq, Jul 2008] (NCBI Entrez Gene Database, 8626)

Link: http://www.ncbi.nlm.nih.gov/gene/8626
Set type: transcription factor
Association: target gene-transcription factor associations predicted using known transcription factor binding site motifs
Measurement: association by computational motif search

Genes (1434):
A4GNT, AAR2, ABAT, ABCC10, ABCC4, ABCD4, ABHD12, ABHD17A, ABHD4, ABL2, ABRAXAS1, ABRAXAS2, ACBD4, ACIN1, ACKR5, ACOT6, ACOT7, ACP3, ACRBP, ACSL5, ACTG2, ACTL7B, ACTL9, ACTN1, ACTN2,
ACTN3, ACTR3B, ADA2, ADAMTS13, ADCY10, ADCY6, ADCY7, ADCY9, ADD3, ADGRE3, ADGRG1, ADH6, ADIPOQ, AEN, AGER, AGL, AGMAT, AGRP, AIFM1, AIFM2, AIP, AKR1A1, ALOX15B, ALPP, AMBN,
AMBRA1, AMN, AMPD3, ANKFY1, ANKRD34A, ANKRD40, ANKRD45, ANKUB1, ANO6, ANXA10, AP1M2, AP1S3, AP3S2, APC, APEX1, APLN, APLNR, APOBR, APOC1, APOC2, APOL3, APP, AQP11, AQR, ARF3,
ARFGEF1, ARHGAP15, ARHGAP39, ARHGEF10L, ARHGEF15, ARHGEF18, ARHGEF39, ARL10, ARL11, ARL8A, ARL9, ARMC1, ARMC5, ARNT, ARPC1A, ARPC2, ARSL, ASB15, ASCC2, ASCL3, ASGR1, ASMT, ASPN, ASRGL1, ASXL1,
ATL2, ATP13A1, ATP13A2, ATP1A1, ATP1A4, ATP2A3, ATP4A, ATP5IF1, ATP6AP1L, ATP6V1E1, ATXN10, AURKC, AVEN, AWAT2, AXDND1, AZIN1, AZU1, B3GNT6, BAIAP2L1, BATF2, BBC3, BBS1, BCL2L1, BCL2L15, BEST3,
BEST4, BEX3, BICRAL, BIK, BIN1, BIVM-ERCC5, BNIP1, BNIP5, BNIPL, BOLA1, BORA, BPIFA3, BRF1, BRI3, BRK1, BRME1, BRSK1, BTN2A2, BTN3A3, C11orf16, C12orf71, C15orf61, C16orf82, C19orf38, C19orf47,
C1orf162, C1orf198, C1orf54, C1QB, C1QTNF5, C2orf69, C5orf46, C9orf152, C9orf153, CA12, CACUL1, CAMKK2, CAPN12, CAPS2, CARD14, CARD8, CARF, CARMIL2, CASKIN2, CASP10, CASP8, CAST, CAT, CATIP, CATSPERG,
CBX5, CC2D1B, CCDC106, CCDC124, CCDC22, CCDC32, CCDC43, CCDC57, CCDC70, CCDC90B, CCL20, CCL3L3, CCN4, CCNG1, CCR7, CCR9, CCT8L2, CD109, CD14, CD164, CD19, CD1B, CD22, CD300E, CD300LF,
CD300LG, CD36, CD4, CDA, CDC42, CDC42EP3, CDC50B, CDK2, CDK20, CDKL3, CDKN1A, CDKN2A, CDR2, CDR2L, CEL, CENPM, CEP164, CEP20, CEP85L, CES3, CES4A, CFAP298, CFAP36, CFAP52, CFAP65,
CFAP68, CFAP74, CFLAR, CHID1, CHIT1, CHLSN, CIB4, CIPC, CLCA4, CLDN11, CLDN9, CLDND1, CLEC7A, CLIP1, CLN3, CLPSL2, CLSPN, CMBL, CMTM3, CMTM7, CNBD1, CNBD2, CNBP, CNFN, CNN1,
CNN2, CNPY3, CNR2, CNRIP1, COASY, COG2, COG7, COL9A2, COMMD1, COMMD4, COMT, COPZ1, COQ10A, COQ6, CORO1C, CORO2A, CORO7, CORO7-PAM16, COX16, COX4I2, COX6A1, COX7B, COX8A, COXFA4L3, CPEB3,
CPLX4, CPN1, CPSF2, CRB3, CREB3L2, CREBL2, CRELD1, CRTC3, CSH1, CSH2, CSHL1, CSRP1, CSRP2, CSTF2, CT45A1, CT45A3, CT45A5, CTDNEP1, CTNNBIP1, CTNNBL1, CTNND1, CTRB1, CTRB2, CTSA, CTSF,
CTSK, CXCR3, CXCR5, CYB5B, CYP20A1, CYP2F1, CYP2J2, CYTH1, DAB2IP, DAG1, DAGLB, DAND5, DCAF8L1, DCAKD, DCP1A, DDX19B, DDX21, DDX39A, DDX46, DEFB110, DEFB121, DEFB129, DENND1C, DENND4C, DGKA,
DGKZ, DHODH, DIAPH3, DIO1, DIP2B, DLAT, DLGAP4, DMWD, DNAAF4, DNAH9, DNAJA3, DNAJB12, DNAJB13, DNAJC10, DNAJC28, DNASE2B, DNMT3B, DOCK6, DOP1B, DPAGT1, DPEP2, DPEP3, DPF1, DPF2, DPPA2,
DPPA4, DPY19L4, DR1, DUSP11, DUSP13B, DVL3, DYNC2I2, DYNLL1, ECI1, ECM1, ECRG4, ECSCR, EFHC1, EFR3A, EGF, EGFLAM, EI24, EIF2B3, EIF2D, EIF3C, EIF3CL, EIF4E, EIF4EBP1, ELAC1, ELF2,
ELFN2, ELK4, ELMO1, ELOVL6, ELP6, EMC1, EMILIN2, ENDOG, ENO1, ENTPD1, ENTPD4, ENTPD7, EPB41, EPB41L1, EPCAM, EPHX2, ERBB2, ERCC1, ERCC6L2, ERO1B, ERVFRD-1, ESR2, ESS2, ETFA, ETNK2,
EXOC6, EXOSC1, EXOSC10, EXOSC3, EYA3, EZH1, EZH2, F11R, F2RL3, FABP6, FAF1, FAF2, FAM120C, FAM161B, FAM180B, FAM186B, FAM209B, FAM241A, FAM43B, FAM53C, FAM9C, FAN1, FARSA, FAU, FBP1,
FBXO32, FBXO34, FBXW10, FBXW10B, FCER2, FCHO1, FDX1, FGFR4, FGR, FIMP1, FIP1L1, FKBP11, FKBP1A, FKBP5, FLCN, FLJ22184, FLNA, FLNB, FMC1, FOLR3, FPR2, FRAT1, FRG2, FRY, FSD1,
FSHB, FUCA2, FUZ, FXR1, FXR2, G6PC3, GABRB3, GADD45GIP1, GALK1, GAN, GAR1, GARIN6, GARRE1, GATC, GCH1, GCNT2, GCNT4, GDF15, GDPD1, GFI1B, GGNBP2, GH2, GID4, GIGYF2, GIP,
GIPC3, GIPR, GIT2, GJA9, GJB1, GJD3, GLG1, GLI1, GLI2, GLIPR1, GLOD4, GLT1D1, GLT8D1, GLYR1, GMFG, GNAI2, GNAT1, GNGT2, GNL1, GNMT, GOLGA1, GOLGA3, GOLGA6L6, GON4L, GP5,
GP6, GPAA1, GPATCH2, GPATCH2L, GPD1L, GPKOW, GPR137, GPR179, GPR180, GPR183, GPR55, GPX4, GPX8, GRB2, GRHPR, GSG1L, GSTK1, GTF2F1, GTF3C5, GTF3C6, GTPBP2, GUCA1B, GUSB, H2AC11, H2AC8,
H2BC11, H3-3B, HAS3, HAUS1, HAUS4, HAUS5, HAVCR1, HBA1, HCFC1R1, HCLS1, HCRT, HDAC1, HDAC5, HDC, HDHD3, HEATR3, HERPUD1, HEXB, HHIPL2, HIF1AN, HIP1R, HLA-G, HMBS, HMGN2, HMOX1,
HMOX2, HNRNPAB, HOOK2, HPGD, HRG, HROB, HSCB, HSF4, HSPB1, HTR3B, HYAL1, ICAM3, ICMT, IDI1, IDO1, IER3, IFI27, IFNA14, IFNA5, IFNL1, IFNL2, IFT172, IGF2R, IGFBP4, IGFLR1,
IGSF6, IKBKE, IKZF3, IL10RA, IL12RB2, IL13RA2, IL22RA1, IL23R, IL2RA, IL31, IL31RA, IL38, IL4I1, ILF3, ILRUN, IMP3, IMPACT, ING1, INHBC, INO80C, INTS4, INTS5, IPCEF1, IRF6, ITGA9,
ITGAM, ITPA, ITPK1, ITPRIPL1, IVD, IYD, JADE1, JAG1, JCAD, JMJD1C, JOSD1, JTB, KANK1, KASH5, KATNIP, KCNAB2, KCNIP3, KCNJ14, KCNK7, KCNN3, KCNS1, KCTD17, KCTD4, KDM1A, KDM4B,
KHDC3L, KIAA1143, KIAA1328, KIAA1671, KIAA1755, KIAA2013, KICS2, KIF13A, KIF15, KIF21A, KIF27, KIF3B, KIF4A, KIF5C, KIR2DS2, KLB, KLF1, KLHDC1, KLHL10, KLHL2, KLHL27, KLHL6, KLK11, KLK12, KMT5C,
KNG1, KNL1, KPNA3, KPNA5, KRABD2, KRT23, KRT37, KRTAP5-8, KXD1, LAMA3, LARP7, LAS1L, LCLAT1, LDHC, LDHD, LDLR, LDLRAD1, LDOC1, LENEP, LGALS1, LGALS12, LGALS9B, LIAT1, LILRA4, LILRB3,
LILRB4, LIMK1, LIN37, LIN7B, LIPE, LIX1, LLGL1, LMNB2, LOC391322, LOX, LPCAT3, LRP6, LRRC19, LRRC27, LRRC47, LRRC75B, LRRFIP1, LRTM3, LSM12, LTB, LUC7L, LURAP1, LY96, LYL1, LYPD4,
LYPD5, LYST, LYZ, LYZL2, MACROD2, MAD2L1BP, MAGI1, MAN2B1, MAP1LC3A, MAP1LC3B2, MAP1LC3C, MAP3K8, MAPT, MATK, MBD5, MBOAT4, MCAT, MCM2, MCRS1, MDC1, MEA1, MED11, MED12, MED14, MED15,
MED16, MEI1, MEPE, MESP1, METRN, METTL22, MEX3C, MFAP3, MFGE8, MFRP, MFSD6, MGAT3, MGST1, MGST2, MIA, MICU1, MIER1, MINDY1, MINDY2, MIOX, MLXIPL, MOGS, MORC3, MORF4L1, MORF4L2,
MOV10L1, MPLKIP, MRAP, MRGPRX3, MROH8, MRPL14, MRPL17, MRPL37, MRPL45, MRPL52, MRPS35, MRRF, MS4A2, MSLN, MTIF2, MTMR14, MTOR, MUC16, MX1, MXI1, MYBPC1, MYG1, MYH7B, MYH9, MYL2,
MYL7, MYLIP, MYO7B, MYOCD, MYOG, MYPOP, MYSM1, NACA, NAF1, NAGLU, NANOS2, NARS1, NAXD, NCALD, NCBP3, NCK1, NCOA3, NCOR1, NCR1, NCR3, NDUFA2, NDUFA5, NDUFAF1, NDUFB1, NDUFB3,
NDUFV3, NEBL, NEMP1, NFKBIE, NFYB, NHP2, NINL, NIPSNAP1, NKTR, NLRC3, NLRC4, NLRP12, NLRP7, NLRP9, NLRX1, NME2, NMRAL1, NMRK2, NOL12, NOS1, NOTO, NPRL2, NPVF, NR0B2, NR4A1,
NR5A2, NSD2, NSG2, NSRP1, NSUN4, NSUN6, NT5C, NT5C3B, NUDT18, NUP210L, NUPR1, NWD1, NXF3, OASL, OAZ2, OCLM, ODAD2, ODF4, OIP5, OLFML2A, OMD, OPN1MW, OPN1MW2, OR4K1, OR7D4,
ORAI2, OS9, OSBP2, OSBPL8, OSGIN1, P2RY12, P3H2, P4HTM, PABIR3, PABPC4, PABPN1, PABPN1L, PADI3, PAIP1, PAM16, PANK2, PAPSS1, PAXBP1, PCBP2, PCGF6, PCSK5, PCYT1A, PDCD2L, PDHB, PDPR,
PEMT, PES1, PEX14, PEX3, PFDN5, PGD, PGLS, PGLYRP2, PHB2, PHC2, PHKG2, PI4K2A, PIAS4, PIGH, PIK3C2B, PIK3R2, PIK3R4, PIP, PIP5K1C, PIWIL3, PKN1, PKN3, PLA2G10, PLA2G12B, PLA2G4C,
PLA2G4D, PLA2G5, PLCE1, PLD3, PLD4, PLEKHA1, PLEKHB1, PLEKHG4, PLIN5, PLOD1, PLP2, PLXNA3, PMM1, PMPCB, PNKD, PNPT1, PNRC2, PODNL1, POLD2, POLD3, POLE2, POLR1A, POLR1C, POLR3E, POMZP3,
PON2, PPARG, PPIE, PPIL4, PPP1R14A, PPP1R15A, PPP1R15B, PPP1R16A, PPP1R27, PPP2R1A, PPP2R2A, PPP2R3B, PPP6C, PRAMEF16, PRAMEF17, PRAMEF20, PRDM11, PREPL, PRG3, PRKAR2A, PRKCH, PROSER2, PRPF8, PRPSAP1, PRR13,
PRR19, PRR5, PRSS27, PRUNE1, PSD4, PSEN2, PSKH1, PSMB10, PSMB11, PSMB2, PSMB5, PSMB6, PSMD11, PSMD13, PSMD4, PSMD8, PTK2B, PTP4A2, PTPMT1, PTPN1, PTPN6, PTPRA, PVR, PWWP2A, PXK,
PXMP2, PYCR2, PYGM, RAB19, RAB20, RAB21, RAB3B, RAB40B, RAB42, RABGEF1, RAF1, RALY, RANGAP1, RANGRF, RAP1B, RARS1, RASGRP3, RBBP5, RBM27, RBM3, RBM8A, RBMS2, RBP7, RCC1, RCN1,
RDH12, RDH13, RDX, REC8, REP15, REV1, RFC1, RFC4, RFX2, RFX4, RFX5, RGL3, RGN, RGR, RHBDL2, RHCG, RHEBL1, RHOBTB2, RILPL1, RIMBP3, RIMBP3C, RMC1, RND1, RND2, RNF113A,
RNF121, RNF13, RNF216, RNF222, RNF8, RO60, RPL10L, RPL24, RPL27, RPL29, RPL32, RPL3L, RPL41, RPP14, RPS11, RPS20, RPS24, RPS27, RPS27A, RPS4Y1, RRAS2, RRH, RRN3, RSAD1, RTBDN,
RTKN, RTN4, RUFY2, RUFY3, S1PR2, SAA1, SAMD3, SAMD8, SANBR, SAR1B, SCAP, SCARF1, SCML1, SCN1B, SCNN1B, SCRN2, SDCBP2, SEC13, SEC14L1, SEC61A1, SEL1L2, SEMA4A, SEMA4C, SEMA6B, SERINC2,
SERTM1, SESN2, SET, SF3A2, SF3B1, SFN, SH2B2, SH2D2A, SH3BP5, SHANK2, SHLD1, SHMT2, SHOC1, SHPK, SHROOM1, SIGLEC11, SIGLECL1, SIRT1, SIT1, SLC11A2, SLC12A6, SLC19A4P, SLC1A5, SLC20A2, SLC22A12,
SLC25A20, SLC25A23, SLC25A26, SLC25A3, SLC25A43, SLC26A1, SLC26A2, SLC28A3, SLC2A6, SLC30A4, SLC35A4, SLC35G6, SLC38A10, SLC38A7, SLC38A9, SLC39A3, SLC46A3, SLC4A3, SLC51B, SLC60A2, SLC66A3, SLC6A16, SLC6A9, SLC71A2, SLC7A2,
SLC8B1, SLC9A1, SLIRP-OT1, SMARCA4, SMARCD1, SMC4, SMPD3, SMURF2, SNCB, SNN, SNRNP70, SNRPN, SNTB2, SNUPN, SNURF, SNX11, SNX12, SNX21, SNX27, SNX29, SOCS3, SOX30, SP110, SPACA5, SPACDR,
SPANXA1, SPANXB1, SPANXC, SPANXD, SPATA12, SPATA20, SPATA21, SPATA25, SPATA31C2, SPATA31G1, SPEN, SPG11, SPG21, SPIN3, SPMIP8, SPN, SPOCD1, SPPL2B, SQOR, SRP19, SRSF7, SSR2, ST3GAL4, ST6GALNAC6, STAP2,
STRA6, STRN4, STXBP4, SULT1A1, SULT1A3, SULT1A4, SULT1C2, SULT2B1, SUMO2, SUPT3H, SURF6, SUSD6, SWAP70, SYNE3, SYNGR2, SYNJ2, SYNPO2L, SYPL2, SYS1, SYT11, SYT17, SYTL5, SZRD1, TAB1, TAB3,
TAF13, TAF1C, TAF1D, TAF1L, TAF5, TAFAZZIN, TAGLN3, TARDBP, TARS2, TATDN2, TBCC, TBCCD1, TBL2, TCAF2, TCEA2, TCF25, TCHHL1, TCHP, TCP11, TCP11L1, TCTN1, TDG, TDP2, TENT5B, TENT5D,
TESMIN, TEX2, TEX28, TEX35, TEX44, TFAP4, TFRC, TGFBR3, TGM6, THEMIS, THEMIS2, THOC5, TIMCC, TIMM22, TIPE1, TIPE2, TLE5, TLK1, TLR1, TM4SF19, TM9SF1, TMC5, TMCO2, TMCO6, TMED6,
TMEM120B, TMEM123, TMEM160, TMEM177, TMEM216, TMEM230, TMEM234, TMEM268, TMEM35A, TMEM41A, TMEM63A, TMEM70, TMF1, TMIGD2, TMOD1, TMPRSS12, TMPRSS2, TMSB10, TMUB2, TNFAIP8L2-SCNM1, TNFRSF13B, TNFRSF13C, TNFSF12-TNFSF13, TNP1, TNPO2,
TOMM20, TOR1A, TP53BP2, TP63, TPRA1, TPRKB, TPST1, TPST2, TPTE2, TRAF5, TRAP1, TRARG1, TRIM37, TRIM69, TRIML1, TRIP4, TRPM6, TRUB2, TSBP1, TSGA13, TSLIG3C, TSPAN10, TSPAN4, TSPO2, TSSK6,
TST, TTC22, TTC3, TTPAL, TUBA1C, TUBA8, TUBG2, TUFM, TUSC2, TUSC3, UBA52, UBASH3A, UBE2J1, UBE2O, UBE2V1, UBFD1, UBXN11, UCKL1, UHMK1, UMPS, UNC13B, UNC80, UPB1, UPF3B, UPK2,
UPK3B, UQCR10, UQCRC1, UQCRHL, USP32, USP7, USP8, UTP14A, UTS2, UTY, UXT, VAT1, VDAC1, VKORC1, VPS33B, VPS35L, VPS37C, VSTM1, WARS1, WASHC1, WDR45, WDR72, WDR89, WFDC1, WNT8A,
WTAP, WWC3, XIAP, XKRY, XKRYP7, YIF1B, YY1AP1, ZBTB3, ZBTB34, ZBTB4, ZBTB40, ZBTB46, ZBTB49, ZC3H18, ZCCHC13, ZDHHC17, ZFAND1, ZFAND2B, ZFP3, ZFPL1, ZFR2, ZFYVE19, ZG16, ZIM3, ZKSCAN1,
ZKSCAN5, ZMAT1, ZMAT5, ZMYND19, ZNF101, ZNF12, ZNF197, ZNF202, ZNF212, ZNF213, ZNF254, ZNF257, ZNF267, ZNF341, ZNF345, ZNF346, ZNF347, ZNF382, ZNF383, ZNF410, ZNF414, ZNF423, ZNF433, ZNF44, ZNF474,
ZNF480, ZNF517, ZNF528, ZNF529, ZNF549, ZNF567, ZNF57, ZNF578, ZNF586, ZNF592, ZNF593, ZNF610, ZNF615, ZNF627, ZNF638, ZNF658, ZNF677, ZNF680, ZNF682, ZNF688, ZNF697, ZNF708, ZNF761, ZNF765, ZNF786,
ZNF83, ZNF853, ZNF98, ZNHIT2, ZNRF2, ZSCAN1, ZSCAN18, ZSCAN31, ZSCAN9
